# serine-type endopeptidase activity

Organism: Rattus norvegicus
Source: Gene Ontology annotations
Aspect: molecular function
Evidence codes: EXP inferred from experiment; IBA biological aspect of ancestor; IDA direct assay; IEA electronic annotation; IMP mutant phenotype; ISO sequence orthology; ISS sequence or structural similarity; TAS traceable author statement

Catalysis of the hydrolysis of internal, alpha-peptide bonds in a polypeptide chain by a catalytic mechanism that involves a catalytic triad consisting of a serine nucleophile that is activated by a proton relay involving an acidic residue (e.g. aspartate or glutamate) and a basic residue (usually histidine).

Genes annotated directly (32):
- Pcsk1 (proprotein convertase subtilisin/kexin type 1): enables, IDA (has input Oxt; part of peptide hormone processing) PMID:9523585; IDA (has input Avp; part of peptide hormone processing) PMID:9523585; IEA; IBA; 1 more
- Mmp2 (matrix metallopeptidase 2): enables, ISO
- F3 (coagulation factor III, tissue factor): contributes to, ISO
- Pcsk2 (proprotein convertase subtilisin/kexin type 2): enables, EXP PMID:1429623; IMP PMID:15983213; EXP PMID:3283564; IEA; 3 more
- Rhbdd1 (rhomboid domain containing 1): enables, IEA; IBA; ISO; ISS PMID:18953687
- Sec11c (SEC11 homolog C, signal peptidase complex subunit): enables, IEA; ISS; ISO
- Cfd (complement factor D): enables, TAS PMID:12949072; IEA; ISS; IBA; 1 more
- Mmp13 (matrix metallopeptidase 13): enables, TAS
- Klk1c12 (kallikrein 1-related peptidase C12): enables, TAS PMID:15203212; TAS PMID:8662704; IEA; IBA
- F7 (coagulation factor VII): contributes to, IEA; ISO | enables, IEA; IBA
- Masp1 (MBL associated serine protease 1): enables, IDA PMID:15060079; IEA; IBA; ISO
- Cma1 (chymase 1): enables, IDA PMID:12444981; IMP PMID:15869764; IEA; IBA; 1 more
- Mmp9 (matrix metallopeptidase 9): enables, ISO
- Ctss (cathepsin S): enables, TAS
- Acr (acrosin): enables, TAS PMID:12398221; IEA; ISS; IBA; 1 more
- Mbtps1 (membrane-bound transcription factor peptidase, site 1): enables, IDA PMID:9990022; IEA; IBA; ISO
- Prss2 (protease, serine, 2): enables, IEA; ISS; IBA
- Furin (furin (paired basic amino acid cleaving enzyme)): enables, IMP PMID:15194465; EXP PMID:9252368; IEA; ISS; 2 more
- Pcsk9 (proprotein convertase subtilisin/kexin type 9): enables, IEA; IBA; ISO; ISS PMID:12552133
- Dag1 (dystroglycan 1): enables, ISO
- Sec11a (SEC11 homolog A, signal peptidase complex subunit): enables, IEA; ISS; ISO
- Mcpt4 (mast cell protease 4): enables, IDA PMID:11896050; IEA; IBA
- Gzmb (granzyme B): enables, IDA PMID:15123647; EXP PMID:9765264; IEA; IBA; 1 more
- 1810009J06Rikl (RIKEN cDNA 1810009J06 gene like): enables, EXP PMID:2780302; IEA; IBA
- Ctrb1 (chymotrypsinogen B1): enables, IDA PMID:8635580; IEA; IBA; ISO
- Ctsh (cathepsin H): enables, ISS; IEA; ISO
- Mmp8 (matrix metallopeptidase 8): enables, ISS; ISO
- Prss45 (serine protease 45): enables, TAS PMID:15060002; IEA; IBA
- Prss30 (protease, serine, 30): enables, IDA PMID:14669991; IEA; IBA
- Masp2 (MBL associated serine protease 2): enables, IDA PMID:15060079; IEA; IBA; ISO
- Prep (prolyl endopeptidase): enables, EXP PMID:10766975; IEA
- LOC102553861 (granzyme-like protein 1-like): enables, IDA PMID:15123647; IEA; IBA; ISO

Genes annotated directly: enables, IEA; IBA (57):
Tpsb2, Rhbdd2, Klk11, Prss54, Mcpt8, Klk5l1, Try10, Prss38, Klk12, ENSRNOG00000066972, Tpsab1, Htra3, Prss29, Pcsk4, Hgfac, Mcpt10, Prss3bl1, Klk1b3, Prss48, Prss3b, Htra1, Prss34, C1rl, Prss33, Klk1c8,
Mcpt1l1, Klk9, Klk1c3, Klk13, Prss32, Klk15, Proz, Tpsg1, Rhbdd3, Klk1c4, Rhbdl3, Vch, Habp2, Prss2l1, Tmprss9l1, Prss59, Pcsk7, Gzmfl1, Klk1c2, Klk1, LOC102554637, Prss51, Prss58, Klk1c6, Mcpt1,
Htra4, Prss57, ENSRNOG00000069479, Klk1c9, Prss46, Prss39, Cela3b

Genes annotated directly: enables, IEA (61):
4930519F16Rikl, Cfi, Ctrl, F11, Gzmbl1, Gzmbl3, Gzmc, Gzmn, Immp1l, Immp2l, Klk10, Klk4, Klk7, Klkb1, LOC134481969, LOC134481973, LOC134482223, LOC134482224, LOC134482225, LOC134482226, LOC135146687, Lonp2, Mcpt1l3, Mcpt3, Mcpt4l1,
Mcpt8l2, Mcpt8l3, Mcpt9, Pamr1, Prepl, Prss23, Prss27, Prss37, Prss40, Prss41, Prss42, Prss44, Prss50, Prss52, Prss53, Prss55, Prss8, Rhbdl1, Tmprss11a, Tmprss11b, Tmprss11d, Tmprss11e, Tmprss11f, Tmprss11g, Tmprss12,
Tmprss13, Tmprss15, Tmprss2, Tmprss3, Tmprss4, Tmprss5, Tmprss6, Tmprss7, Tmprss9, Tpp1, Tpp2

Genes annotated directly: enables, IEA; ISO (16):
- C1r (complement C1r)
- C2 (complement C2)
- Cfb (complement factor B)
- Corin (corin, serine peptidase)
- Ctsc (cathepsin C)
- Dpp4 (dipeptidylpeptidase 4)
- Fap (fibroblast activation protein, alpha)
- Hpn (hepsin)
- Klk14 (kallikrein related-peptidase 14)
- Lonp1 (lon peptidase 1, mitochondrial)
- Plg (plasminogen)
- Prss22 (serine protease 22)
- Prtn3 (proteinase 3)
- Rhbdl2 (rhomboid like 2)
- St14 (ST14 transmembrane serine protease matriptase)
- Tmprss11c (transmembrane protease, serine 11C)

Genes annotated directly: enables, IBA (5):
- Prrg2 (proline rich and Gla domain 2)
- Prrg3 (proline rich and Gla domain 3)
- Csmd1 (CUB and Sushi multiple domains 1)
- Hp (haptoglobin)
- Csmd3 (CUB and Sushi multiple domains 3)

Genes annotated directly: enables, IEA; ISS; IBA; ISO (9):
Parl, C1s, Ctsg, Cela1, Tysnd1, Gzmk, Cela2a, Proc, Klk8

Genes annotated directly: enables, IEA; IBA; ISO (27):
Apeh, Clpp, Ctrc, Elane, F10, F12, F2, F9, Gzma, Gzmf, Gzmm, Htra2, Klk1c10, Klk5, Klk6, Ovch2, Pcsk5, Pcsk6, Plat, Plau, Prss1, Prss12, Prss21, Prss3, Prss36,
Prss56, Try5

Shown not to apply (2):
- Rhbdf1 (rhomboid 5 homolog 1): enables, IBA; ISO
- Rhbdf2 (rhomboid 5 homolog 2): enables, IBA; ISO

Identifier: GO:0004252
Parent terms: is a endopeptidase activity; is a serine-type peptidase activity
